Transcription factor: N1ICD
Species: Homo sapiens
Database: TransmiR v3, literature

Activated microRNAs (2):
- hsa-mir-143: PMID 21685392
- hsa-mir-145: PMID 21685392
